# telencephalon development

Organism: Macaca mulatta
Source: Gene Ontology annotations
Aspect: biological process
Evidence codes: IEA electronic annotation

The process whose specific outcome is the progression of the telencephalon over time, from its formation to the mature structure. The telencephalon is the paired anteriolateral division of the prosencephalon plus the lamina terminalis from which the olfactory lobes, cerebral cortex, and subcortical nuclei are derived.

Genes annotated directly: involved in, IEA (7):
- PLXNA4 (plexin A4)
- FEZF1 (FEZ family zinc finger 1)
- PLXNA3 (plexin A3)
- FEZF2 (FEZ family zinc finger 2)
- LHX1 (LIM homeobox 1)
- BMP4 (bone morphogenetic protein 4)
- BMP2 (bone morphogenetic protein 2)

Further genes annotated to more specific terms (82):
NFIB MCPH1 SIX3 FOXP2 FUT1 ARL13B SALL1 KDM2B NCAPG2 SUN2 WNT5A RTN4RL1 OGDH TSKU MDK EPHB2 PLCB1 CCDC85C RTN4RL2 SZT2 ADAT2 NUMB TRAPPC9 UQCRQ CSF1R
NARS1 AQP1 DIXDC1 KIF26A LAMB1 SLIT2 NDEL1 ROBO1 KIF14 NUMBL SUN1 NDE1 EFHC1 TBR1 MINDY4 SMC2 RTN4R EPHB3 SMC4 FOXB1 SCT PAFAH1B1 PALS1 SEMA6B C11H12orf57
RTN4 GSX2 INHBA ERBB4 GSK3B HTR6 NEUROD1 DAB2IP ADGRG1 ZIC3 FXR1 FAT4 SEMA3A CNTNAP2 BTBD3 PAX6 SRGAP2 NTRK2 BLOC1S6 LRRK2 PROX1 TMEM108 KCNA1 TUBA4A PHACTR1
RELN CDK5R1 WDR62 SALL3 ZMIZ1 DRAXIN SHANK3

Identifier: GO:0021537
Synonyms: cerebrum development
Parent terms: is a animal gross anatomical part developmental process; part of forebrain development
Child terms with annotated genes: pallium development (54); subpallium development (5); lateral ventricle development (5); anterior commissure morphogenesis (2); telencephalon regionalization (1); olfactory lobe development (14); telencephalon cell migration (21); corpus callosum development (8)
